# negative regulation of ERBB signaling pathway

Organism: Rattus norvegicus
Source: Gene Ontology annotations
Aspect: biological process
Evidence codes: ISO sequence orthology; ISS sequence or structural similarity

Any process that stops, prevents or reduces the frequency, rate or extent of ERBB signaling pathway.

Genes annotated directly (1):
- Lgmn (legumain): involved in, ISS; ISO

Further genes annotated to more specific terms (32):
- Acp4 (acid phosphatase 4)
- Cadm1 (cell adhesion molecule 1)
- Cbl (Cbl proto-oncogene)
- Cblb (Cbl proto-oncogene B)
- Cblc (Cbl proto-oncogene C)
- Dab2ip (DAB2 interacting protein)
- Dusp3 (dual specificity phosphatase 3)
- Egfr (epidermal growth factor receptor)
- Errfi1 (ERBB receptor feedback inhibitor 1)
- Itga1 (integrin subunit alpha 1)
- Mir133a1 (microRNA 133a-1)
- Mir3582 (microRNA 3582)
- Mvp (major vault protein)
- Nppa (natriuretic peptide A)
- Nup62 (nucleoporin 62)
- Psen1 (presenilin 1)
- Psen2 (presenilin 2)
- Ptpn2 (protein tyrosine phosphatase, non-receptor type 2)
- Ptprf (protein tyrosine phosphatase, receptor type, F)
- Ptprj (protein tyrosine phosphatase, receptor type, J)
- Rab7a (RAB7A, member RAS oncogene family)
- Rnf115 (ring finger protein 115)
- Rnf126 (ring finger protein 126)
- Sh3gl2 (SH3 domain containing GRB2 like 2, endophilin A1)
- Snx5 (sorting nexin 5)
- Spry1 (sprouty RTK signaling antagonist 1)
- Spry3 (sprouty RTK signaling antagonist 3)
- Spry4 (sprouty RTK signaling antagonist 4)
- Tfap2a (transcription factor AP-2 alpha)
- Tsg101 (tumor susceptibility 101)
- Zfyve28 (zinc finger FYVE-type containing 28)
- Zgpat (zinc finger CCCH-type and G-patch domain containing)

Identifier: GO:1901185
Synonyms: down regulation of EGF receptor family signaling pathway; down regulation of ErbB signaling; down regulation of ERBB signaling pathway; down regulation of ERBB signalling pathway; down-regulation of EGF receptor family signaling pathway; down-regulation of ErbB signaling
Parent terms: is a negative regulation of signal transduction; is a regulation of ERBB signaling pathway
Regulates: negatively regulates ERBB signaling pathway
Child terms with annotated genes: negative regulation of epidermal growth factor receptor signaling pathway (30); negative regulation of ERBB4 signaling pathway (2)
